tRNA (N(6)-L-threonylcarbamoyladenosine(37)-C(2))-methylthiotransferase activity
Mus musculus, Gene Ontology annotations

Catalysis of the reaction: N(6)-L-threonylcarbamoyladenosine(37) in tRNA + [sulfur carrier]-SH + AH2 + 2 S-adenosyl-L-methionine = 2-methylsulfanyl-N(6)-L-threonylcarbamoyladenosine(37) in tRNA + [sulfur carrier]-H + 5'-deoxyadenosine + L-methionine + A + S-adenosyl-L-homocysteine + 2 H+.

Identifier: GO:0035598
Synonyms: N6-threonylcarbomyladenosine methylthiotransferase activity; t6A methylthiotransferase activity
Parent terms: is a methylthiotransferase activity; is a catalytic activity, acting on a tRNA
Aspect: molecular function
Evidence codes: EXP inferred from experiment; IBA biological aspect of ancestor; IEA electronic annotation; IMP mutant phenotype

Genes annotated directly (1):
- Cdkal1 (CDK5 regulatory subunit associated protein 1-like 1): enables, EXP PMID:20584901; IMP (occurs in type B pancreatic cell) PMID:21841312; IMP (occurs in liver) PMID:21841312; IMP (occurs in pancreas) PMID:21841312; 2 more
